Organism: Mus musculus
Source: MSigDB 2026.2.Mm, Mammalian Phenotype Ontology

Members (24):
Afg3l2, Cacna1a, Cacna2d2, Chrna1, Chrnb1, Chrne, Chrng, Col13a1, Hspg2, Lamb2, Mmp3, Musk, Nbea, Nrg1, Plaa, Rapsn, Scn8a, Slc18a3, Smn1, Stac3, Syt2, Uchl1, Usp14, Utrn

Gene set: MP_ABNORMAL_MINIATURE_ENDPLATE_POTENTIAL
defect in the size or duration of spontaneous currents detected in PNS postsynaptic cells that occur in the absence of an excitatory impulse
Exact source: MP:0004835
